Organism: Homo sapiens
Source: Human Protein Atlas

Genes (136):
- ACSL1 (acyl-CoA synthetase long chain family member 1)
- ADGRE2 (adhesion G protein-coupled receptor E2)
- ADGRG3 (adhesion G protein-coupled receptor G3)
- APMAP (adipocyte plasma membrane associated protein)
- APOBEC3A (apolipoprotein B mRNA editing enzyme catalytic subunit 3A)
- AQP9 (aquaporin 9)
- ARG1 (arginase 1)
- ARRB2 (arrestin beta 2)
- ASGR2 (asialoglycoprotein receptor 2)
- BCL2A1 (BCL2 related protein A1)
- BIN2 (bridging integrator 2)
- C19orf38 (chromosome 19 open reading frame 38)
- CACNA1E (calcium voltage-gated channel subunit alpha1 E)
- CAP1 (cyclase associated actin cytoskeleton regulatory protein 1)
- CD177 (CD177 molecule)
- CDA (cytidine deaminase)
- CEACAM4 (CEA cell adhesion molecule 4)
- CFP (complement factor properdin)
- CLEC4D (C-type lectin domain family 4 member D)
- CLEC4E (C-type lectin domain family 4 member E)
- CMTM2 (CKLF like MARVEL transmembrane domain containing 2)
- CORO1A (coronin 1A)
- CR1 (complement C3b/C4b receptor 1 (Knops blood group))
- CSF3R (colony stimulating factor 3 receptor)
- CSNK1A1L (casein kinase 1 alpha 1 like)
- CXCR1 (C-X-C motif chemokine receptor 1)
- CXCR2 (C-X-C motif chemokine receptor 2)
- CYB5R4 (cytochrome b5 reductase 4)
- CYRIB (CYFIP related Rac1 interactor B)
- DGAT2 (diacylglycerol O-acyltransferase 2)
- DOK3 (docking protein 3)
- DYSF (dysferlin)
- EVI2B (ecotropic viral integration site 2B)
- F5 (coagulation factor V)
- FCAR (Fc alpha receptor)
- FCGR2A (Fc gamma receptor IIa)
- FCN1 (ficolin 1)
- FGR (FGR proto-oncogene, Src family tyrosine kinase)
- FPR1 (formyl peptide receptor 1)
- FPR2 (formyl peptide receptor 2)
- FRAT2 (FRAT regulator of Wnt signaling pathway 2)
- FUT7 (fucosyltransferase 7)
- GCA (grancalcin)
- GLT1D1 (glycosyltransferase 1 domain containing 1)
- GMFG (glia maturation factor gamma)
- GMIP (GEM interacting protein)
- GPR141 (G protein-coupled receptor 141)
- GPR84 (G protein-coupled receptor 84)
- GPSM3 (G protein signaling modulator 3)
- GRK6 (G protein-coupled receptor kinase 6)
- HAL (histidine ammonia-lyase)
- HCK (HCK proto-oncogene, Src family tyrosine kinase)
- HCLS1 (hematopoietic cell-specific Lyn substrate 1)
- HK3 (hexokinase 3)
- HRH2 (histamine receptor H2)
- ICAM3 (intercellular adhesion molecule 3)
- IL17RA (interleukin 17 receptor A)
- IL18RAP (interleukin 18 receptor accessory protein)
- IL1R2 (interleukin 1 receptor type 2)
- IRAK3 (interleukin 1 receptor associated kinase 3)
- ITGAM (integrin subunit alpha M)
- KCNH7 (potassium voltage-gated channel subfamily H member 7)
- KLHL2 (kelch like family member 2)
- LAT2 (linker for activation of T cells family member 2)
- LCP1 (lymphocyte cytosolic protein 1)
- LILRA1 (leukocyte immunoglobulin like receptor A1)
- LILRA2 (leukocyte immunoglobulin like receptor A2)
- LILRA5 (leukocyte immunoglobulin like receptor A5)
- LILRA6 (leukocyte immunoglobulin like receptor A6)
- LILRB2 (leukocyte immunoglobulin like receptor B2)
- LILRB3 (leukocyte immunoglobulin like receptor B3)
- LIPN (lipase family member N)
- LYN (LYN proto-oncogene, Src family tyrosine kinase)
- MAPK14 (mitogen-activated protein kinase 14)
- MGAM (maltase-glucoamylase)
- MGAM2 (maltase-glucoamylase 2 (putative))
- MMP25 (matrix metallopeptidase 25)
- MMP9 (matrix metallopeptidase 9)
- MNDA (myeloid cell nuclear differentiation antigen)
- MPP1 (MAGUK p55 scaffold protein 1)
- MSRB1 (methionine sulfoxide reductase B1)
- MYBPC3 (myosin binding protein C3)
- MYO1F (myosin IF)
- NAIP (NLR family apoptosis inhibitory protein)
- NCF2 (neutrophil cytosolic factor 2)
- NCF4 (neutrophil cytosolic factor 4)
- NFE2 (nuclear factor, erythroid 2)
- NLRP12 (NLR family pyrin domain containing 12)
- NLRP6 (NLR family pyrin domain containing 6)
- NTSR1 (neurotensin receptor 1)
- ORM1 (orosomucoid 1)
- PADI4 (peptidyl arginine deiminase 4)
- PFKFB4 (6-phosphofructo-2-kinase/fructose-2,6-biphosphatase 4)
- PGLYRP1 (peptidoglycan recognition protein 1)
- PIK3AP1 (phosphoinositide-3-kinase adaptor protein 1)
- PLB1 (phospholipase B1)
- PNPLA1 (patatin like domain 1, omega-hydroxyceramide transacylase)
- PSTPIP2 (proline-serine-threonine phosphatase interacting protein 2)
- PTPRJ (protein tyrosine phosphatase receptor type J)
- PYGL (glycogen phosphorylase L)
- QPCT (glutaminyl-peptide cyclotransferase)
- RAB5IF (RAB5 interacting factor)
- RASGRP4 (RAS guanyl releasing protein 4)
- RGL4 (ral guanine nucleotide dissociation stimulator like 4)
- RGS18 (regulator of G protein signaling 18)
- RHOG (ras homolog family member G)
- RIPOR2 (RHO family interacting cell polarization regulator 2)
- RNASE2 (ribonuclease A family member 2)
- RNF175 (ring finger protein 175)
- S100A12 (S100 calcium binding protein A12)
- S100A8 (S100 calcium binding protein A8)
- S100A9 (S100 calcium binding protein A9)
- SELL (selectin L)
- SHKBP1 (SH3KBP1 binding protein 1)
- SIGLEC5 (sialic acid binding Ig like lectin 5)
- SIRPB1 (signal regulatory protein beta 1)
- SLA (Src like adaptor)
- SLC16A3 (solute carrier family 16 member 3)
- SLC26A8 (solute carrier family 26 member 8)
- SMAP2 (small ArfGAP2)
- SORL1 (sortilin related receptor 1)
- SPI1 (Spi-1 proto-oncogene)
- TAS2R40 (taste 2 receptor member 40)
- TDRD9 (tudor domain containing 9)
- TLR1 (toll like receptor 1)
- TLR2 (toll like receptor 2)
- TLR4 (toll like receptor 4)
- TNFRSF10C (TNF receptor superfamily member 10c)
- TREML2 (triggering receptor expressed on myeloid cells like 2)
- VNN1 (vanin 1)
- VNN2 (vanin 2)
- VSIR (V-set immunoregulatory receptor)
- VSTM1 (V-set and transmembrane domain containing 1)
- WAS (WASP actin nucleation promoting factor)
- XPO6 (exportin 6)
- ZDHHC19 (zDHHC palmitoyltransferase 19)

Gene class: Lung - Neutrophils_2 (cell type enriched in tissue)
